carbohydrate derivative transport
Gallus gallus, Gene Ontology annotations

The directed movement of a carbohydrate derivative into, out of or within a cell, or between cells, by means of some agent such as a transporter or pore.

Identifier: GO:1901264
Parent terms: is a transport
Child terms with annotated genes: hexose phosphate transport (2); nucleotide-sugar transmembrane transport (13); peptidoglycan transport (1); nucleoside transport (6); purine ribonucleotide transport (25); lipopolysaccharide transport (1); glycoprotein transport (1); glycolipid transport (4); lysophospholipid transport (1); glycoside transport (2)
Aspect: biological process
Evidence codes: IEA electronic annotation

Genes annotated directly (1):
- SLC35E3 (solute carrier family 35 member E3): involved in, IEA

Further genes annotated to more specific terms (55):
- LOC121106450 (solute carrier family 35 member A4)
- TMEM241 (transmembrane protein 241)
- ABCC5 (ATP binding cassette subfamily C member 5)
- MFSD2A (major facilitator superfamily domain containing 2A)
- SLC35A5 (solute carrier family 35 member A5)
- SLC35A1 (solute carrier family 35 member A1)
- SLC28A2 (solute carrier family 28 (sodium-coupled nucleoside transporter), member 2)
- CALHM6 (calcium homeostasis modulator family member 6)
- SLC35B2 (solute carrier family 35 member B2)
- SLC35C2 (solute carrier family 35 member C2)
- ANKH (ANKH inorganic pyrophosphate transport regulator)
- SHOC2 (SHOC2, leucine rich repeat scaffold protein)
- SLC17A9 (solute carrier family 17 member 9)
- SLC35B4 (solute carrier family 35 member B4)
- SLC19A1 (solute carrier family 19 member 1)
- SLC35A3 (solute carrier family 35 member A3)
- SLC5A1 (solute carrier family 5 member 1)
- RALBP1 (ralA binding protein 1)
- CALHM3 (calcium homeostasis modulator 3)
- SLC25A25 (solute carrier family 25 member 25)
- A0A8V0XUZ9
- RFT1 (RFT1 homolog)
- SLC37A4 (solute carrier family 37 member 4)
- SLC35D1 (solute carrier family 35 member D1)
- SLC25A5 (solute carrier family 25 member 5)
- SLC35B1 (solute carrier family 35 member B1)
- SLC37A1 (solute carrier family 37 member 1)
- ARF1 (ADP ribosylation factor 1)
- SLC25A26 (solute carrier family 25 member 26)
- CALHM2 (calcium homeostasis modulator 2)
- SLC35C1 (solute carrier family 35 member C1)
- ABCG1 (ATP binding cassette subfamily G member 1)
- SLC29A1 (solute carrier family 29 member 1)
- CALHM4 (calcium homeostasis modulator family member 4)
- ABCC6 (ATP binding cassette subfamily C member 6)
- SLC35B3 (solute carrier family 35 member B3)
- PANX1 (pannexin 1)
- SLC25A6 (solute carrier family 25 member 6)
- SLC25A4 (solute carrier family 25 member 4)
- SLC29A4 (solute carrier family 29 member 4)
- PLTP (phospholipid transfer protein)
- SLC25A17 (solute carrier family 25 member 17)
- FAM26E (family with sequence similarity 26 member E)
- A0A8V0YYX9
- SCARB1 (scavenger receptor class B member 1)
- SLC28A3 (solute carrier family 28 member 3)
- SLC29A3 (solute carrier family 29 member 3)
- SLC35D3 (solute carrier family 35 member D3)
- GLTP (glycolipid transfer protein)
- CALHM1 (calcium homeostasis modulator 1)
- SLC15A4 (solute carrier family 15 member 4)
- LOC107056693 (uncharacterized LOC107056693)
- LRRC8A (leucine rich repeat containing 8 VRAC subunit A)
- LOC107050985 (UDP-galactose translocator-like)
- SLC25A42 (solute carrier family 25 member 42)
